Organism: Mus musculus
Source: CellMarker 2.0
Tissue: Liver
Condition: Prostate Cancer

Marker genes (1):
- Krt5 (keratin 5): reported as CK5; experiment (PMID 34737261)

Cell type: Basal cell, Liver, Prostate Cancer
Cell Ontology: CL:0000646
Papers: Opposing transcriptional programs of KLF5 and AR emerge during therapy for advanced prostate cancer. Nature communications 2021 (PMID 34737261)
